Organism: Mus musculus
Source: Gene Ontology annotations
Aspect: biological process
Evidence codes: IEA electronic annotation; ISO sequence orthology; ISS sequence or structural similarity

Genes annotated directly (2):
- Pax4 (paired box 4): involved in, ISO
- Zfp800 (zinc finger protein 800): involved in, ISS; IEA; ISO

Further genes annotated to more specific terms (2):
- Mir7-1 (microRNA 7-1)
- Hes1 (hes family bHLH transcription factor 1)

GO term: negative regulation of enteroendocrine cell differentiation
Any process that stops, prevents or reduces the frequency, rate or extent of enteroendocrine cell differentiation.
Identifier: GO:7770019
Parent terms: is a negative regulation of epithelial cell differentiation
Regulates: negatively regulates enteroendocrine cell differentiation
Child terms with annotated genes: negative regulation of stomach neuroendocrine cell differentiation (1); negative regulation of pancreatic A cell differentiation (2)
